Organism: Arabidopsis thaliana
Source: miEAA, miRBase Seed family mature

microRNAs (3):
ath-miR157a-3p, ath-miR157b-3p, ath-miR157c-3p

microRNA set: CUCUCUA
